Organism: Homo sapiens
Source: SignatureDB (Staudt laboratory)

Genes (20):
ACP1, BATF, BCL2, CCND2, CSNK1E, ENTPD1, FUT8, GOT2, IGHG1, IL16, IRF4, MARCKS, PIM1, PIM2, PRKCB, PTPN1, SLA, SP140, SPIB, TCF4

Gene set: ABC GT GCB AFFY
